# immunologically

Organism: Homo sapiens
Source: Harmonizome dataset GeneRIF Biological Term Annotations
Set type: biological term
Association: gene-biological term associations from literature-supported statements describing functions of genes
Measurement: association by literature curation

Genes (24):
- CD69 (CD69 molecule)
- F3 (coagulation factor III, tissue factor)
- DDX39B (DExD-box helicase 39B)
- AQP4 (aquaporin 4)
- INS (insulin)
- STAT5A (signal transducer and activator of transcription 5A)
- MEFV (MEFV innate immunity regulator, pyrin)
- IL4R (interleukin 4 receptor)
- NFKBIA (NFKB inhibitor alpha)
- TLR3 (toll like receptor 3)
- TIMD4 (T cell immunoglobulin and mucin domain containing 4)
- FASLG (Fas ligand)
- PTGDR2 (prostaglandin D2 receptor 2)
- BTNL2 (butyrophilin like 2)
- ERBB2 (erb-b2 receptor tyrosine kinase 2)
- HERPUD1 (homocysteine inducible ER protein with ubiquitin like domain 1)
- FAS (Fas cell surface death receptor)
- ADA (adenosine deaminase)
- IL32 (interleukin 32)
- HAVCR1 (hepatitis A virus cellular receptor 1)
- IL13 (interleukin 13)
- IL1B (interleukin 1 beta)
- GPR143 (G protein-coupled receptor 143)
- HLA-B (major histocompatibility complex, class I, B)
